Organism: Caenorhabditis elegans
Source: TF2DNA, genes with a predicted binding site upstream (part 2 of 5)

Predicted targets, continued:
F55G1.6, mpdu-1, C30B5.6, F48E8.8, eef-1G, ttbk-3, old-1, clec-198, btb-2, ZK637.15, C17A2.3, ZK945.7, col-151, gcy-5, T12F5.2, F46G10.1, atp-2, cytb-5.2, E04F6.12, C14E2.7, cho-1, gcst-1, R05H5.7, nssp-39, F43G6.7,
oef-1, T10B5.7, T26C11.8, htp-2, Y38C1BA.1, sru-42, shc-1, fbxa-189, pei-1, btb-10, plpp-1.2, Y119C1B.12, 21ur-13277, cnc-11, ung-1, D1044.1, srh-228, letm-1, mrpl-50, vit-1, wee-1.3, nstp-7, fipr-4, kbp-3, clec-106,
fbxa-126, Y47C4A.1, ttr-12, tram-1, mtk-1, K03B8.6, nssp-63, srh-11, Y113G7A.22, C25F9.8, srw-61, C44C1.1, lgc-40, Y48A6B.3, C07E3.9, C02F5.5, fbxa-4, sru-21, ZK632.2, kin-16, T24C4.5, nhr-187, Y53F4B.39, Y50D4B.2, ocr-1,
F14D2.11, rad-54.L, srx-73, srh-211, C06E7.4, T23D5.3, myo-5, F56H9.2, C07D10.5, tre-5, Y71F9AM.8, C15C8.5, pqn-87, nssp-64, F28F9.3, nlp-101, F25H2.7, btb-3, dpy-1, hsp-110, R10E4.7, C29F5.8, W03G11.2, btb-7, clec-246,
C53D6.10, T02B11.6, srh-305, fdgt-1, lin-3, C52B11.4, srj-27, nhr-114, srx-74, srx-131, pacs-1, Y54F10BM.12, nssp-2, srsx-31, T19H12.3, math-27, aps-2, F57G4.1, gtnt-36, slc-17.8, cylc-1, sdz-3, Y57E12AL.1, str-28, ruvb-2,
C37C3.11, ntl-3, sosi-1, ZK1128.3, clec-189, srv-12, gtf-2E1, npax-3, fbxc-32, M03E7.3, phat-1, srz-67, cutl-22, fbxb-79, nas-19, W08E12.2, clp-8, snr-1, set-26, bbs-4, nex-3, pes-1, Y69H2.15, F45E1.1, fbxc-39,
cdc-25.1, C14C11.2, str-120, srh-134, W09B7.1, lam-3, rplp-2.1, dbd-15, F35F10.13, T12D8.10, C39B10.1, ccch-1, M70.1, glt-6, T03F6.3, W04D2.4, T25G12.2, nsf-1, srh-135, tut-1, str-114, F19B10.10, mei-2, srz-101, Y39F10A.3,
B0218.5, Y116F11A.3, acc-3, T05D4.5, linc-97, snpn-1, F13A7.14, bgnt-1.2, mps-1, chd-1, mdt-31, ufl-1, C25E10.4, F14H12.8, F47E1.17, gst-36, sav-1, D2023.3, srh-4, fbxc-44, irld-59, slc-9B.1, T10G3.2, fbxa-13, lec-11,
F15A4.5, K05F6.10, srh-251, Y40C7B.3, dnpp-1, ZK1127.4, clec-118, T09B4.2, F11F1.1, sor-3, thum-3, nhr-271, cnnm-3, let-522, dnj-1, B0280.17, fipr-12, C09E7.6, inso-1, nssp-25, T10D4.15, cyp-34A6, ZK909.6, K04F1.8, srg-65,
kpc-1, nccd-1, dpy-17, apg-1, npr-16, AH6.17, C06A6.2, zig-10, lec-2, F20B10.3, T03F6.7, clec-123, hot-9, puf-7, F42A6.6, ZK1248.17, F58F6.5, math-46, usp-14, C29F9.2, gpa-17, gtnt-33, srx-68, tat-6, nhr-130,
T10F2.5, F21A3.4, tmed-10, tag-77, iscu-1, spig-18, pqn-16, F35D2.6, Y45F10B.15, C01F1.5, try-14, fil-1, mrps-35, smoc-1, C33D9.10, oac-39, ZK809.5, fbxc-26, D1005.6, irld-58, clec-184, C05D12.5, twk-49, C04G6.13, mps-3,
twk-23, sre-11, sru-1, nhr-233, nhr-30, gst-19, sma-9, srg-62, VY10G11R.1, W05F2.4, alr-1, nhr-116, C25H3.3, baz-2, F10D7.4, K11G9.5, gldi-8, W01D2.6, Y39G10AR.16, unc-43, nspe-3, T05E12.3, rab-3, fbxb-56, C03G5.14,
T24E12.3, srv-1, tbc-20, W09G3.1, ZK892.6, srz-13, dhhc-11, Y37H2A.13, famk-1, C05B5.2, Y40B10A.4, B0207.6, dhhc-1, pgp-2, cox-7C, fic-1, casc-3, C42D4.18, F11G11.13, ins-10, F35E8.9, cam-1, twk-48, R05G6.10, wdr-23,
tag-297, ZC317.6, kin-24, nhr-43, taf-11.3, hst-3.1, duo-3, K01A11.1, R06A10.5, C42C1.3, spr-2, F12F6.17, srh-10, sna-1, Y57E12AR.1, K07H8.8, F22B7.9, pmk-3, T16G1.13, F59B2.8, F25E5.16, T04H1.5, Y45F10D.6, srh-35, F38A5.6,
T14B4.9, srh-89, php-3, col-147, gskl-1, C41D7.1, sod-3, nhr-238, M04F3.4, T21E3.2, gtnt-23, ech-8, F01F1.15, mrp-4, mcu-1, eme-1, ZK973.9, ncs-2, Y39G10AR.32, srj-6, Y47G6A.26, Y37D8A.25, K10C9.7, glrx-10, Y47D3A.14,
F34D6.1, aqp-4, T05A12.6, cest-32, glct-3, T22G5.3, eat-2, C39B10.3, nobh-1, cest-5.2, H12I13.5, tsr-2, glb-12, F44E2.6, C01G12.7, rpia-1, mks-2, srbc-33, slc-30A5, Y32G9A.12, dcn-1, ptc-1, seip-1, syf-2, srv-15,
thum-1, ZK666.12, dtmk-1, srsx-17, fbxa-58, K08F8.7, C05B5.16, fbxc-20, msp-33, F43C11.7, clc-30, prmt-1, K02B9.3, F20D6.6, eif-4A3, col-110, R11D1.2, W08F4.11, F55H12.7, ZK218.4, C15C8.7, Y7A5A.9, ech-6, pqn-21, srh-7,
nova-1, spin-1, pals-31, idpp-5, Y116A8C.38, exc-13, cysl-2, T05A7.11, C31B8.2, ric-4, C07G1.7, B0035.3, cutl-13, K08C7.7, daf-38, elo-3, W01A8.8, F39C12.1, ndub-2, H03E18.2, nhr-106, srt-11, jmjd-5, scl-17, T20D3.6,
str-204, T10B10.8, srbc-24, ttr-9, cnc-1, C05C10.5, H05C05.4, egas-2, ZK418.10, lrpc-1, ZC416.2, W02D9.2, cest-2.2, E01G4.6, hda-10, acer-1, hlh-17, srw-133, srx-92, F46A9.2, inx-2, taf-6.1, Y57G7A.11, M01E10.3, sri-39,
linc-114, ceh-28, tig-2, fbxb-44, gst-34, Y47H10A.5, ZC504.1, Y24D9A.6, dve-1, oops-1, ins-9, T10C6.6, W02B12.12, exoc-7, F49E11.7, arx-1, Y51B9A.8, T25B9.1, rer-1, E02H4.8, scvp-1, C55C2.4, B0041.5, fbxb-25, sao-1,
R09H10.3, Y73B6BL.270, C07E3.3, Y53C12B.1, T20B12.5, C31H5.6, F22E5.7, F11E6.9, coh-1, F26A1.3, rexd-1, C06G3.3, ZK262.20, npr-31, lgc-18, anat-1, srm-3, cyp-13A5, ges-1, hil-8, clec-15, Y41E3.7, col-96, C13F10.5, irld-22,
Y47G6A.14, F02E9.10, F21A9.1, srh-165, C30E1.8, irld-44, wnk-1, F59A3.7, W04C9.5, nadk-1, ssq-1, F35H8.1, C30F12.5, srf-3, 2RSSE.2, T09E8.4, D1046.2, ceh-76, Y58A7A.4, fbxa-94, F10D11.6, Y64H9A.2, Y102E9.6, F46F11.11, ddi-1,
Y82E9BR.5, F32H2.7, F13G3.6, acdh-8, C14A11.2, T08B2.3, hzl-1, emg-1, Y41D4B.6, gob-1, T13F2.6, F47G9.6, F16G10.14, emb-8, gei-14, F26F2.10, mpk-1, hpa-1, wdr-5.1, ceh-9, Y52E8A.1, tag-294, zmp-6, nstp-4, C24A8.6,
irld-25, fbxa-19, M01H9.3, phg-1, fipr-6, nhr-144, Y53F4B.19, srw-16, mth-2, lys-6, ZK1240.4, F11A5.15, C08E8.2, C34B7.1, rib-1, sri-5, hex-5, sqv-2, ZK1098.9, srz-58, str-81, nstp-5, srab-23, Y19D10B.6, W04B5.2,
nhr-17, bath-41, Y51H4A.13, math-23, K05G3.2, oac-41, Y43F8B.19, F37A8.1, delm-2, F28H7.8, spig-13, F55C9.6, ugt-31, W01B11.1, ref-1, nhr-167, Y66D12A.24, F54B3.1, F10D2.12, snf-5, nas-16, gst-43, nsph-1.2, sdz-11, glc-1,
swip-10, istr-1, srw-33, T09B9.3, B0207.7, M110.9, mct-2, srx-59, math-26, ZK856.4, sex-1, F57A10.2, kap-1, nssp-22, Y46H3D.8, Y55B1AR.3, col-121, AC3.5, twk-6, C45B2.6, C04B4.2, F25B4.4, pals-11, srh-245, gst-33,
sup-46, mrpl-22, F45E12.6, F58A3.4, Y71F9AL.12, ddx-27, F07B7.13, T23F6.2, fbxa-168, tag-321, F25G6.8, tag-325, C13G3.1, trpp-1, oac-36, F16G10.2, meg-3, Y16B4A.2, nhx-8, rfk-1, C54E10.10, Y60A3A.25, sly-1, ZC190.7, T23F2.2,
srxa-18, gtnt-9, D1086.18, Y39H10A.1, T27E7.9, F28F5.6, pqn-31, srg-11, F47B10.6, ZK795.3, F28A10.7, F42H10.3, kcc-1, sra-20, eif-3.B, F07C3.9, ragc-1, scav-4, F56D2.5, ZC581.10, atp-4, F36H1.12, srh-183, cyp-35A1, col-17,
T08D2.4, zhit-2, egl-4, C17C3.24, dac-1, F45D3.3, har-2, C45H4.18, elo-2, nas-29, nhr-81, C03G6.6, C08B11.9, lron-8, K10D11.4, him-17, R07C3.3, C16C10.9, dmsr-12, C16B8.4, gtnt-3, lonp-2, F36H2.6, srh-252, M03C11.6,
arrd-17, asah-1, K02A2.5, glb-25, mfsd-8.3, jmjd-3.3, srbc-68, arx-5, C29A12.6, Y27F2A.9, F12E12.3, ZK354.6, Y54E5A.5, ugt-40, ugt-5, ubr-4, C06A12.8, K07F5.8, D1046.16, T26A8.3, ebp-3, josd-1, mrpl-18, F58A4.1, dmd-3,
unc-3, F52B11.2, sul-2, daf-42, fbxb-58, unc-120, skr-12, gale-1, myrf-1, Y43E12A.3, srlf-11, mus-101, srx-63, T18D3.1, trpa-2, gcy-20, attf-3, srm-4, mlp-1, lap-1, Y43F8B.25, nhr-179, del-2, C50B6.9, T01C3.11,
atf-4, W02H5.8, C24H12.7, K04D7.6, rbx-1, Y42H9AR.5, ZK792.4, nhr-237, Y43F8B.17, T06G6.5, C27D8.4, K04G2.4, taf-13, C53H9.3, Y69A2AR.12, frpr-5, F58F12.1, fitm-2, rict-1, cul-3, C06E4.2, str-196, rbg-3, W03A5.1, gon-4,
C46H3.2, Y41D4A.3, Y41C4A.11, molo-1, T25G3.1, srw-142, str-224, Y79H2A.4, mnm-2, W04G5.10, ins-17, gda-1, fipr-10, F38B6.4, Y41D4A.4, cchl-1, srd-7, srg-61, C45B11.5, dhhc-10, twk-16, bag-1, T24H10.4, K04C2.2, F54B8.1,
C18A3.7, C10B5.1, C03F11.4, T16H12.9, T22C1.1, snx-1, B0432.8, sra-10, cex-1, E02A10.5, C56A3.4, Y57G7A.8, Y68A4B.3, T20F5.8, B0546.5, ntl-9, ZC204.17, F55E10.4, ceh-40, VZK822L.2, ccdc-47, syd-2, scrm-3, swt-7, nekl-3,
F15B9.6, tyr-6, gly-3, F46G10.2, M28.2, pab-1, mgl-2, T27D12.6, vrp-1, srw-111, dmsr-5, fip-4, srv-9, F19F10.8, D2024.5, T24D1.3, gcc-2, ttr-16, C39D10.5, F17C8.9, spr-4, ZK1248.15, Y54E10A.13, R03G8.1, E03H12.9,
nep-21, mltn-10, srz-18, dhs-2, pho-7, dcar-1, col-158, T05B9.1, srlf-14, rnh-1.3, C46F2.1, fbxa-85, Y48D7A.1, srlf-9, fbxa-44, wee-1.1, cut-3, T14G12.11, ttll-12, nfi-1, srw-82, K09B3.1, srx-84, T16G1.4, Y19D10B.1,
clec-208, T25G12.11, F57F5.3, paqr-2, K01H12.4, vet-6, ythc-2, Y105C5A.1274, C06A5.3, gos-28, sph-1, 21ur-2108, T21C9.6, tald-1, F20H11.1, C49A9.1, srw-118, rig-4, F53B2.5, F41G3.3, F07E5.8, srg-36, K12H4.6, cest-6, str-113,
F53C3.11, F53B2.8, ugt-9, T10D4.7, snrp-3, K04F1.9, ins-7, lpd-3, T21C9.11, rpl-24, B0554.2, exos-8, cacn-1, ZK1010.2, cox-10, B0361.9, wrt-10, csnk-1, aipr-1, acaa-2, osm-6, T26G10.9, clec-91, srw-43, ipla-2,
Y51H7C.8, fbxa-81, hrpf-1, C25F9.10, Y38E10A.9, D1022.2, F09E10.5, ceh-20, F26A3.1, trpp-10, ZK1248.11, gsnl-1, Y45G5AM.7, msrp-7, F20B6.1, K02E2.11, fbxb-87, C25A1.16, T02H6.9, Y113G7A.13, str-175, tbcd-1, T10G3.8, srt-29, gcs-1,
mrpl-1, ril-2, let-754, akt-2, srt-20, F26G1.2, Y75B8A.8, ndus-8, srw-3, nuaf-1, srab-22, nep-11, fbxl-5, F10E7.2, nspe-2, srg-8, F39G3.4, srt-22, F54A3.2, bcl-7, egl-45, npr-40, fog-2, sir-2.2, T07F10.5,
C28G1.10, dyf-7, C31G12.1, nhr-75, sulp-7, T28A8.3, F59A6.12, Y87G2A.16, C50B8.5, mtss-1, gcna-1, K10B4.1, cdc-7, F23A7.1, Y46H3A.5, F10E7.6, clec-5, irld-38, trmt-10A, ceh-48, Y54G11A.7, cfim-2, fshr-1, C38H2.3, best-9,
F08F8.6, sel-15, C49C8.3, ZC21.6, Y6D1A.2, cpz-2, clec-65, Y43F8B.9, F28G4.4, Y53F4B.1, dph-7, hrpa-1, sre-1, trmt-10C.1, F59H6.14, K07A1.1, srt-4, F13E6.1, ztf-23, egg-4, ZK938.3, Y82E9BR.7, daf-22, arl-6, mdt-26,
rpn-11, F41E7.9, unc-49, phf-14, R02E4.2, math-6, T19A6.1, psf-1, tbc-10, str-33, fbxa-21, Y48G10A.6, C55A6.3, R12C12.8, cyp-33C4, Y46G5A.23, C31H5.1, inpp-5K, klp-7, sart-3, C14A11.5, F08F1.3, mul-1, W09G3.7, spp-12,
F21H12.3, lap-2, mig-32, daf-9, srbc-56, Y59A8B.26, blos-1, clec-218, eif-2alpha, B0024.15, Y48G1BL.6, cyp-13A12, txt-9, ugt-8, srbc-54, Y35H6.3, nhr-123, C05C9.2, Y54G11A.3, str-149, nlp-16, nhr-64, rpl-42, F52C6.4, pdf-2,
F17C11.6, sri-1, spig-9, C05B5.12, clc-31, wdfy-3, F52C9.5, Y66A7A.7, npr-35, C33C12.12, prmt-7, sqv-7, grl-18, F14H3.12, Y18H1A.2, C08A9.3, Y58A7A.1, lgc-11, sgt-1, K08B4.5, pha-2, sulp-6, ZC239.16, gldi-3, C46C2.3,
C44C10.11, C32D5.14, ergi-2, T22D1.3, sri-29, tap-1, E02H1.5, cdh-8, fbxc-54, W04C9.4, lip-1, ugt-4, zipt-2.2, T10B9.14, dnc-3, sec-11, Y47G6A.32, Y38F1A.8, aexr-3, dmd-9, sru-39, ZC404.2, C46H11.6, ugt-64, pif-1,
fbxb-83, wrm-1, srh-80, F35H12.5, Y116A8C.467, ZC155.4, tat-4, vkmt-1, npr-2, pash-1, R106.5, F28H1.4, aat-2, B0511.17, F40E10.5, ctns-1, ncx-1, Y51H4A.25, tyr-4, ZK1055.5, R09H10.5, srd-60, bbs-2, F02E9.3, C49A9.2,
C15C8.6, Y69A2AR.28, mec-17, nsph-2, F36D1.4, Y48G1C.8, hrpr-1, vps-4, F19B10.4, lgc-9, sru-29, bli-2, C10F3.7, F28H7.3, nfya-2, hil-2, C49C3.21, mom-1, F36D1.6, rpl-23A.2, tam-1, lin-5, ZK688.12, Y25C1A.6, dkf-1,
F13B12.3, scpl-4, R13A1.1, lipl-1, cpt-3, C31H5.5, F26A1.8, spin-4, dsb-1, fos-1, Y53C10A.6, npp-1, K09B11.4, Y51H7C.7, K01D12.7, piga-1, F59E11.5, unc-105, F46F5.4, F46G11.4, prg-2, K02G10.15, ZC132.8, kcc-3, klp-16,
tbc-11, F46B3.9, C49C3.9, acr-24, srj-15, hpo-40, F55A4.3, dsl-2, F26D2.14, F40G9.18, irld-24, F58B4.5, srx-120, Y32F6B.1, cyp-43A1, ZK1307.1, F52D1.2, asg-2, sdhd-1, C08E3.14, F47G4.4, srt-67, mrpl-54, R03G8.4, ZK809.8,
srv-29, pqn-57, W04G3.13, ZK563.2, cit-1.1, prp-6, C54E10.8, psf-3, bgnt-1.8, dnj-24, eya-1, ham-2, nspa-1, F47B10.8, cal-8, srbc-75, aff-1, Y43F8B.11, tre-4, aqp-1, srj-32, tsp-18, txdc-12.2, ric-8, mua-3,
clec-110, F35H10.5, ZK616.3, clh-2, F31B9.2, W09D6.4, pcp-5, C28H8.2, rpl-11.2, pct-1, W09B7.2, srz-76, cyp-37B1, srxa-11, rab-37, Y40B10B.1, gon-2, fbxb-40, F25H5.8, F44E2.4, fbxa-92, B0212.3, srd-28, K10D6.3, ZK524.4,
K07H8.9, lonp-1, pes-5, Y45G5AM.9, Y39B6A.37, oac-56, dbd-5, ZK1098.3, C08G5.7, ZK262.19, F13H8.6, str-7, cox-4, F01G4.6, F52E1.14, pgp-7, fbf-1, smf-3, clec-197, cnnm-5, C26D10.3, nhr-7, kin-23, C54E10.3, Y73B3A.11,
htrl-1, T20F5.6, csr-1, spc-2, cdf-2, srz-72, rab-35, npp-14, nhr-281, Y106G6H.6, sur-7, T12C9.7, chat-1, F20E11.7, slc-17.5, fncm-1, dsb-2, unc-86, spig-16, Y38C1AB.5, math-20, npp-25, K03B8.14, nlp-17, gst-24,
Y53F4B.12, Y73F8A.35, F20E11.5, madf-1, srw-15, lpd-6, T03E6.9, ZK858.8, C23H5.15, hrg-1, F57B9.8, F25H8.2, C25F9.12, F46A8.4, T07D10.3, glr-2, T03F7.5, C33A11.2, R02F11.1, srh-24, F38B7.10, F52D2.12, neto-1, F49D11.4, rps-25,
tth-1, eif-1, K05G3.1, sri-78, R01H2.8, ceh-63, F26F12.2, klu-2, snpc-4, syd-1, Y59A8B.24, fbxa-143, ZC374.2, F17E9.4, csq-1, cTel55X.1, T05F1.9, F15B10.3, cey-4, dot-1.5, F38C2.4, sdz-2, T04A6.5, hrpu-1, pepm-1,
adr-2, F42A9.7, C36F7.5, idpb-4, C32F10.4, pals-4, smz-1, ndub-10, F56C3.1, K07D4.5, zig-6, ncs-3, cyh-1, pugs-7, C54G6.2, Y110A2AL.9, F25F8.1, pnk-4, F36H9.1, msh-2, ZK632.11, rft-1, sptl-3, ZK1225.4, gakh-1,
C34B4.4, T06C12.12, C35A5.6, F23D12.7, C35A5.10, R05F9.9, T26C5.3, fbxa-42, C25H3.15, sdz-35, fbxa-40, C14F11.4, ceh-24, Y11D7A.10, nhr-272, fbxa-179, F56A4.12, fbxa-75, fip-2, tag-340, cah-5, Y42H9AR.1, F53A9.3, act-5, C25D7.10,
Y39G8B.2, nhr-220, Y106G6G.1, Y38E10A.17, C33E10.10, W09C2.10, phb-2, T25B6.3, plep-1, fmo-1, Y110A2AL.1, nlp-91, sorb-1, let-99, Y102A11A.3, srh-46, srh-308, bath-13, npr-8, elt-7, C26B2.8, nte-1, gtnt-16, C53A3.1, W04B5.1,
srh-138, Y54G2A.15, dhhc-3, col-180, C28A5.1, str-158, srbc-11, ccg-1, phat-6, Y39B6A.10, C14C6.12, atf-7, D2005.6, F36D1.13, F54F2.9, Y51H4A.23, M04C7.3, cest-8, srw-143, ZK1320.11, cir-1, epac-1, mec-8, F44A6.4, hrg-11.3,
R144.12, F14H12.7, wdr-48, slc-36.4, C36B1.9, F47E1.4, ZK1236.1, K10H10.13, Y53F4B.20, str-225, irk-1, dhs-9, wago-11, rme-1, lin-65, srh-147, txbp-3, W02B3.3, Y47D3B.3, ztf-11, snx-13, gsto-2, cyp-13A2, ppm-1.H, Y38H6A.5,
maf-1, C45B11.2, F33H2.2, rpl-36A, T13F3.4, F39F10.4, clec-179, idpa-2, sna-3, nspa-3, C55A6.4, C17E4.11, C03E10.3, C05C12.6, glp-4, Y71H2AL.2, C51E3.6, srh-42, Y39A1A.18, Y65A5A.2, T05A8.6, R151.4, T09A5.5, ZK105.6, T08D10.4,
T03G6.1, F54A3.5, C46G7.2, nlp-66, K05F6.14, F41G3.5, F14D2.19, fipp-1, K11D12.7, cut-2, pri-1, W06G6.15, ZC262.2, npr-3, F54H12.2, arl-1, str-19, T16A1.4, algn-7, pdr-1, nuo-1, lron-4, F52H2.3, F31F6.3, R102.6,
ttr-3, K02E11.9, K02F3.2, ncx-3, ZK1098.6, C37H5.5, eas-1, mpz-4, fbxa-144, D2023.1, F13C5.1, rfip-1, msp-76, him-3, C26B2.5, cyp-34A2, C12D12.1, dop-6, nphp-4, T28D9.4, F49C12.4, srh-200, Y69A2AR.24, kri-1, pax-2,
T19D12.3, H02F09.2, ugt-10, F19F10.11, T23D8.3, pzf-1, pdhb-1, fbxa-150, tbck-1, str-93, Y73B6BL.37, T16D1.1, memb-2, bug-1, dnj-13, F13B12.7, D1005.2, hlh-26, mdt-19, Y92H12BL.4, C31H1.2, K12H6.6, cox-14, srh-5, sri-24,
smc-5, asic-1, tsp-10, gst-40, Y73B6A.2, 21ur-14777, Y82E9BR.17, F38A5.8, gtr-1, srp-6, F28B12.6, F37H8.7, pbo-4, txt-12, T15B7.10, nspb-12, T24H10.5, W01C8.5, K11H12.10, dbd-7, F42F12.4, Y71G12B.32, Y116A8C.25, cest-35.1, fbxa-135,
F16C3.4, C28A5.6, srx-10, W04G5.16, Y41E3.19, C25G4.3, epg-9, spe-4, gtnt-17, sru-33, Y32G9A.2, thoc-1, F22H10.1, C32H11.3, attf-4, rac-2, cest-25, cyp-33C5, ptps-1, Y45G12B.2, F56D6.14, T05F1.11, R07E3.1, gad-1, F59E12.6,
T27A1.1, asp-6, pho-4, F22H10.2, T15D6.1, C50C3.19, him-19, swsn-9, ZC449.7, F35C11.3, cpf-1, T09E11.3, Y92H12A.3, C32D5.8, B0261.6, spr-1, sptf-1, rpsa-1, ZK512.4, npr-6, C10E2.2, scbp-2, F53H1.3, fbxb-51, C18B2.4,
rab-7, ilys-3, ech-1.2, Y53H1B.4, ZK892.3, F55A11.4, F20A1.4, R07E5.11, K02D10.4, srw-42, Y57E12AL.6, nath-10, C25A1.1, chil-27, pgp-14, clec-255, tag-51, set-23, unc-69, F28D1.6, F37A8.5, C36B1.14, F52D10.2, unc-103, Y9C9A.16,
fbxa-32, nid-1, lpr-1, hpr-17, C44H9.5, C25F9.5, Y37A1B.7, haps-1, cul-6, olrn-1, sra-18, col-173, pstk-1, swt-2, tag-272, sedl-1, F53A9.9, spsb-2, F36G3.1, ZK507.1, T26E3.8, Y82E9BL.6, ZC190.4, ugt-61, Y77E11A.12,
pgam-5, C31H1.5, appg-2, C15H7.3, C45B11.8, mab-20, C13C4.6, F35A5.8, gln-3, ZK180.8, F41F3.1, ctf-8, ntl-2.2, mtcu-1, nekl-1, srd-16, pat-4, ttx-1, pig-1, F35D2.1, F16G10.9, sbp-1, pugs-10, zip-3, sdz-24,
gpa-16, Y62H9A.3, R11.4, srt-39, mfsd-12, T16H12.2, F49E10.4, T04F8.7, K07A1.3, F37B4.14, cee-1, asp-9, T02E1.2, cyb-3, C25A11.10, clec-117, ZK105.1, F32H5.4, T26G10.4, K07E3.9, sre-56, dpy-18, F43E2.1, nssp-91, F17C11.13,
Y105C5B.15, F28H7.2, isy-1, Y110A2AR.1, gtbp-1, pcs-1, rin-1, T16A9.5, dpy-5, F08H9.2, ZK185.1, R01E6.2, F36H1.11, C04F12.16, dars-1, ZK1240.1, T26C11.3, T05H10.4, C18B2.3, Y73F4A.1, T20B3.1, cec-6, fipr-29, F12A10.1, sra-38,
gtnt-49, T16G1.7, C01H6.4, srh-288, C50E3.6, spcs-1, C55A6.11, B0035.21, cyn-6, cin-4, fbxb-93, H14N18.2, srxa-19, W03F8.4, tps-1, taf-5, K11E8.7, str-166, bicd-1, plc-1, lgc-41, vps-54, F57F4.2, rrf-1, ZK228.4,
spig-15, srw-53, Y9C2UA.1, nhr-50, ZK380.4, K10G9.2, C17H11.6, acr-16, nlp-41, glr-7, F21D5.6, rocf-1, gei-4, F52C6.13, F28C6.8, srd-5, ufd-2, cutl-12, T28A11.22, gtf-2H4, srw-112, cng-1, srd-38, F16F9.1, clec-17,
sdz-34, Y71G12B.5, inx-8, ZK546.19, Y41D4B.11, ins-36, bud-13, gtnt-7, golg-4, pabp-2, pals-8, cpsf-3, twk-44, rsl-24D1, F49H6.17, dcp-66, dohh-1, nonu-1, Y82E9BL.5, ZK632.4, F18H3.4, srw-73, hrg-14, lips-14, idpp-4,
txdc-15, R10D12.6, rpl-32, C09E7.9, Y119C1B.10, sahd-1, C32A9.1, gpa-14, Y113G7A.16, aat-6, C35E7.10, pudl-2, secs-1, ceh-30, natc-3, clh-1, sin-3, suex-1, act-2, csn-4, sygl-1, fbxc-58, cav-1, B0041.1, C26C6.8,
C39B5.5, Y95D11A.3, srlf-19, kreg-1, K01A6.7, swah-1, F25B4.7, smg-4, rpy-1, W02H5.9, B0034.7, ZK112.4, F28A10.4, ccpp-1, npr-11, glb-18, icp-1, clc-3, W08E12.7, rpc-1, T14B4.8, tbc-12, T23G4.127, M106.2, F35E8.2,
R01H2.4, B0001.2, F26F2.7, C08F8.9, clec-178, ard-1, lys-8, ZK1098.12, pud-2.1, R04B5.7, etfa-1, R04D3.4, sut-6, hpo-7, F35F11.2, ptr-10, snt-6, R13D7.2, Y38F2AR.6, ceh-1, cni-1, W02B12.16, zip-5, ZK430.5, lrr-1,
dmsr-6, F10A3.12, klp-19, str-262, nlp-59, mat-1, F25E2.3, cyp-37A1, C47B2.9, alg-3, F26F2.4, best-14, C02B8.12, dhs-15, Y73F8A.36, nhr-80, abu-6, F07C6.2, lys-4, D2023.6, nspa-9, M05B5.1, cyp-35A4, T25E12.14, emb-4,
Y60A3A.16, clec-176, madf-9, rbm-22, C27D9.2, F58D5.2, tub-2, C27A7.9, T21E12.5, F35F10.6, ceh-43, E03H4.11, sri-42, C34E11.2, chil-4, bgnt-1.5, F39F10.2, panl-2, F08G12.5, F16B12.7, F41G3.20, frg-1, nhr-265, ZC412.3, dbd-6,
C24D10.2, col-51, gcy-3, vps-37, C36B7.3, nhr-147, fbxa-6, B0403.5, F53A2.11, Y73F8A.20, glit-1, idpp-9, K08E7.8, gbh-1, lem-4, bath-20, aptf-4, sre-12, pcaf-1, sru-6, C09G5.7, txdc-12.1, srh-74, ekl-1, pfd-5,
R12E2.14, Y46E12A.5, gpap-1, C35D10.10, atg-10, clec-77, C16D9.8, pcn-1, F56C11.5, dmsr-14, sri-26, K10F12.6, cut-1, clec-10, Y75D11A.1, C09G1.3, mmcm-1, mctp-1, ttr-7, nhr-211, Y53F4B.43, T08B2.11, ZK1025.8, srt-8, R12E2.8,
pot-3, cpb-2, F14E5.8, B0432.6, clec-51, B0334.13, aex-6, Y65A5A.24, W07G4.7, tbx-33, ceh-12, pcyt-2.2, pcyt-1, srh-187, W09C3.2, nemp-1, F26E4.7, dmsr-16, F45E4.18, Y69A2AR.14, lem-2, taf-6.2, ttr-56, C27D6.3, sre-54,
Y73F8A.1159, ant-1.2, ncx-7, rig-6, srt-41, spp-2, ftr-1, arv-1, ctsa-4.1, fmo-4, nhr-59, sra-13, knl-2, srh-185, ttr-48, vps-16, irld-40, Y39A3B.3, F10E7.1, T25B9.6, tag-281, twk-9, W02D7.5, ZC247.1, irld-47,
math-3, gfi-1, W03G9.9, K08D8.4, W05H9.3, spch-3, R102.3, tag-96, C41H7.1, crld-1, T23G11.4, rpl-9, acr-11, R10E8.6, lect-2, T05C12.9, jtr-1, ZC487.2, F21F3.4, mrp-8, C06E7.88, eif-3.J, erp-44.1, ttc-36, sru-13,
slx-1, F56A11.5, fbxa-127, T14B4.5, emc-1, ZK783.3, wwp-1, R08C7.12, Y116F11B.13, hog-1, fbxa-196, Y10G11A.90, pot-1, gei-3, nspg-14, C15A11.2, ttll-11, nhr-229, F59F5.5, srw-29, fbxb-78, C26D10.6, C33G3.4, D1053.4, ZK250.2,
rsd-6, mec-2, F14B6.2, R02F11.10, C08H9.15, F55H2.5, trf-1, cra-1, srg-15, C28H8.5, ZK813.1, clec-185, nssp-49, spg-7, F36G3.3, Y57A10A.7, mrpl-19, C33E10.8, F41G3.2, F21F3.7, ZC15.3, srw-109, tufm-1, M01D7.9, ZK1025.3,
srsx-3, ZK1240.9, nta-1, mina-1, Y43F8B.7, W04A8.9, F16B12.1, phb-1, irx-1, str-99, C18C4.7, egli-1, ZC412.9, twk-35, Y87G2A.2, eri-6, T22F3.2, adt-3, spot-1, F56C3.9, rnp-5, F30A10.2, orc-1, F35E8.13, chk-2,
faah-5, C17E7.12, atg-9, C16A11.4, C43E11.9, C54D10.5, col-53, Y75B7B.2, T06E6.1, T28D9.1, T26C5.4, M05D6.1, spsb-1, fbxa-98, tat-3, tmbi-4, srx-4, fbxc-34, skr-20, str-86, pigl-1, nspg-13, fbxa-8, cup-16, oac-20,
fbxb-71, hrg-11.4, F49E10.2, T07G12.8, C36E6.8, F02C12.1, npr-9, srx-115, clec-119, skr-13, tofu-5, Y17G9B.11, gtnt-43, C02D5.4, Y71F9B.6, ZK1320.2, H20E11.3, lpr-7, F07C6.4, rpl-23, cest-35.2, srsx-5, trpl-4, B0496.2, arch-1,
F52B10.3, R13H4.6, srh-78, usip-1, Y113G7C.1, coq-2, ptp-8, alfa-1, F10E9.1, nlp-52, T11B7.1, spin-2, tmed-12, C53A5.16, srw-35, C17F4.12, F18E3.13, nhr-61, F36D1.10, unc-45, C03B1.7, F44E7.4, C47G2.4, Y52B11A.20, K01A2.4,
F27C8.2, F41E7.2, K09H11.9, B0025.5, eak-3, M163.1, C01G12.3, ztf-9, fbxb-91, srh-23, F54D12.11, Y32B12B.2, H40L08.3, lst-2, abu-4, R03G8.6, H41C03.3, thn-4, T09D3.3, C35D10.5, hlh-33, F48C1.5, Y95B8A.2, pssy-2, D1054.5,
ZK381.58, ctl-1, F14D7.14, C40A11.2, Y82E9BL.12, abts-1, K07F5.17, srg-2, K02F6.7, Y69E1A.4, nssp-7, W05H9.4, Y47H10A.4, F54C9.14, pgp-1, rab-39, ZK945.4, lea-1, F23H11.4, C16A11.2, dnj-28, srg-68, tmem-184, C07G3.8, fbxb-5,
T05C12.4, nhr-94, taf-11.1, fbxb-60, C25E10.16, ins-19, com-1, gtnt-6, C49F5.8, srg-58, F40G12.9, fbl-1, rps-3, C49D10.7, Y38H6C.25, rop-1, clec-127, F07H5.10, ZK1010.10, ssp-11, Y48G1C.12, ZC434.9, F13B12.2, C06A12.3, T16H12.1,
spe-27, F26G1.11, Y46E12A.3, ztf-30, math-24, F57G8.7, F40F8.12, zhp-2, F23D12.1, F53C3.1, fbp-1, ift-74, ncam-1, folt-3, D2030.8, T16A9.3, ZC190.5, ostb-1, abce-1, R04A9.7, smu-2, ubh-3, atic-1, nspa-6, Y92H12BM.1,
lin-15B, ran-4, str-178, F41C3.2, F33D11.7, ZC581.9, arrd-11, mpst-1, F08D12.7, srh-180, fbxb-52, ttc-7, degl-1, C28C12.12, nssp-61, trap-4, cest-24, lgc-55, F31E8.4, F40G12.7, R05A10.5, C05C9.1, trpl-2, F28A10.8, C16C10.13,
F01F1.2, col-78, idhb-1, rsks-1, math-9, C47E8.3, F11D11.21, faxc-1, cmd-1, srbc-27, tag-278, pch-2, glb-21, srx-122, npp-19, Y37D8A.5, ints-13, scm-1, Y116F11B.6, fbxa-25, pfd-6, K08D10.9, elpc-2, col-81, kvs-2,
F26D11.1, ssp-36, fbxc-55, Y45G12C.1, nhr-173, cyp-33E1, lips-13, Y105C5B.1413, C25F9.6, tlk-1, F22B8.3, F10D11.3, Y71H2B.4, ins-12, Y51H4A.5, F26F2.1, W04G3.11, ptr-14, F40B5.2, erp-44.2, gpr-1, F35F10.1, clec-195, Y47G6A.3, srg-13,
col-103, btf-1, T02G5.11, unc-101, VW02B12L.2, mxl-3, W06B4.2, F39H12.1, Y113G7B.12, snpc-1.1, fbxb-49, Y46H3C.5, pam-1, B0496.1, mesp-1, F59F5.7, Y62E10A.3, H10D18.6, ZK512.11, F42C5.3, Y47A7.2, clec-58, snf-1, F35H10.10, F26F12.8,
smf-1, F36A2.3, gba-4, K07D4.2, F36G9.7, srx-43, unc-41, M176.4, spp-13, grl-12, kin-32, ifas-2, C07B5.2, srbc-38, mup-4, npr-18, epn-1, elo-5, R07E5.15, K07A1.10, Y76B12C.4, Y71A12B.25, Y73B3A.18, lips-5, zhit-1,
C49A1.10, F14H12.6, trm-61A, srh-132, C16C8.12, eelo-2, tpra-1, taf-7.1, nhr-46, C54D10.10, R144.3, F57C9.6, F54D1.6, rbd-1, Y73C8C.3, sre-26, erfa-1, F57H12.6, hlh-13, Y39E4B.11, T13C5.2, nlp-24, B0025.4, Y71A12B.15, C08B6.2,
dyf-18, lgc-30, ZC168.2, ZK1053.7, K09B11.5, srh-59, clic-1, clec-223, F11A10.5, H25P19.1, fut-3, hlh-29, tag-273, shc-2, dhs-7, cest-16, F02H6.2, cpg-22, C29F5.1, F16B3.3, bkip-1, ZK354.8, dpy-26, Y71H2AM.14, sop-2,
ptr-22, lam-2, F57C12.2, Y51H7C.3, duxl-1, pes-7, Y73B6A.1, fbxa-160, cec-5, sur-2, bath-15, unc-5, nhr-178, ife-5, pmlr-1, Y38E10A.1, C26H9A.3, pro-3, col-113, Y38F2AR.3, Y54F10AM.11, Y66A7A.9, rps-24, clc-20, str-124,
nefr-1, W09B6.5, Y39C12A.9, C30A5.4, C03B1.4, dhs-31, mix-1, T09E11.10, hum-10, sri-12, C13A2.4, F01G10.5, cla-1, inx-16, F20D6.12, C17E7.4, nep-16, igcm-1, H40L08.1, W05B10.3, Y73B3A.16, pugs-8, poml-4, scl-1, eat-4,
col-85, pgrn-1, frpr-21, try-8, F40A3.3, C30G4.5, rack-1, rbmx-2, nhr-223, Y47D3A.32, C54D1.7, clec-115, F19C7.5, tes-1, nep-17, C23H4.6, Y47D3A.5, cyn-5, Y57G11C.1142, srh-270, ZK1320.5, clec-167, C14C6.3, acd-5, pah-1,
F38H4.3, pas-3, inx-17, hpo-8, arle-14, cku-70, T22F3.12, M163.10, dnj-3, T21E8.6, T11F8.4, mam-2, Y50D7A.13, Y60A9.3, T12B3.3, W04E12.5, F59E12.9, mon-2, srm-6, igdb-3, pcmd-1, Y14H12B.2, M05D6.5, Y57A10C.9, pars-1,
lgc-28, ceh-58, Y5F2A.3, C29F3.7, fln-1, trx-4, W05E10.5, srh-99, F55A4.4, Y55F3BR.11, gcy-1, F49C5.12, F35G2.5, str-84, nmrk-1, tbc-8, abf-6, pges-2, cyp-35B3, 21ur-15540, cht-5, Y46H3A.4, K10D11.2, bath-43, gcy-31,
sma-1, E04F6.4, Y9C2UA.2, gtnt-11, sfa-1, C06C3.7, nhr-138, C05C9.3, lhgd-1, ferl-1, ZK899.7, C24H11.2, srh-45, Y18D10A.4, ZC190.9, fbxa-145, C50E3.15, src-2, col-115, ZK546.5, hen-1, ins-21, F17B5.10, rpl-26, K10C9.4,
cpsf-2, frm-4, abf-1, sams-3, gpa-9, D1046.4, Y53G8B.2, T21E8.4, srh-77, nuo-4, E01G6.1, B0250.18, Y41C4A.18, srx-121, msrp-1, F20C5.5, spig-10, C46H11.2, spn-4, F22E12.3, R05D7.2, srd-71, Y106G6H.9, F59A6.11, Y37D8A.2,
F09E10.6, gop-2, F58D5.8, F35E12.6, cas-2, gck-2, clp-6, K10C8.4, nhr-258, gcy-19, maph-1.1, C35D10.1, col-186, cyp-42A1, T28D9.12, C56G2.9, clp-2, T23B5.3, srsx-16, F46F5.10, K12H4.5, T28C6.5, F10E7.9, gtnt-38, srh-274,
col-104, F14D7.1, nhr-159, fipr-23, lsl-1, imp-1, F19B10.11, F59B10.2, tmem-107, F36H1.3, C16C8.22, clec-254, C08B6.10, T22F3.11, sri-53, Y60C6A.2, C14C6.7, btbz-2, exos-9, srb-1, F56A11.4, glb-8, F58A4.2, fbxa-197, ZK675.4,
srbc-31, T09F5.12, best-12, Y38H8A.12, ZC21.9, C17E4.1, srt-27, C24H12.8, sprr-1, col-167, F59A1.12, F59E12.8, srw-137, nssp-36, arx-7, B0454.26, col-107, tpan-1, srx-39, tag-196, rbm-42, rpl-6, lge-1, C01A2.9, gop-1,
cyn-8, calu-2, H09G03.1, cyp-36A1, Y110A2AL.2, T25B6.4, K02D10.3, orc-5, cka-2, fbxa-24, ins-33, ift-139, C35A5.11, srg-50, srg-45, pals-3, F38B7.2, F27C1.2, R02D5.4, nuo-5, nipa-1, ops-1, W09C5.1, Y22D7AL.15, T28A11.16,
Y105C5B.20, dos-3, K09F6.7, ZK512.2, nac-2, mltn-11, bop-1, srd-61, col-155, lin-26, F20E11.17, chil-16, mec-5, T15D6.9, W08F4.12, Y7A5A.6, F14F9.5, hecd-1, hrg-3, hizr-1, srbc-44, T05A8.2, snf-9, srv-26, dbd-12,
lec-8, Y51A2B.2, ucp-4, W01F3.2, F18H3.1, ugt-36, let-70, nlp-80, Y39B6A.69, lgc-54, met-2, F13D12.10, srg-24, spp-14, E04A4.3, srh-276, sod-2, F36H5.4, irg-8, C46C11.4, irld-13, ced-3, fbxb-96, gcy-15, mip-1

Transcription factor: cfi-1 (AT-rich interactive domain-containing protein cfi-1)
